Organism: Xenopus tropicalis
Source: Alliance of Genome Resources disease annotations
Evidence codes: IEA electronic annotation

Associated genes (4):
- cfl1 (cofilin 1 (non-muscle)): implicated via orthology, IEA based on tsr (Dme)
- cfl2 (cofilin 2 (non-muscle)): implicated via orthology, IEA based on CFL2 (Hsa), tsr (Dme)
- ctns (cystinosin, lysosomal cystine transporter): implicated via orthology, IEA based on ERS1 (Sce)
- dstn (destrin, actin depolymerizing factor): implicated via orthology, IEA based on tsr (Dme)

Disease: nemaline myopathy 7
A nemaline myopathy characterized by very early onset of hypotonia and delayed motor development that has material basis in homozygous mutation in the CFL2 gene on chromosome 14q13.
Identifier: DOID:0110934
Synonyms: NEM7; nemaline myopathy 7, autosomal recessive
Parent terms: is a autosomal recessive disease; is a nemaline myopathy
